Set: Familial lichen amyloidosis
Species: Homo sapiens
Database: Enrichr library DisGeNET
Set type: genes associated with a disease
Resource: https://www.disgenet.org

Genes (152):
A2M, ABCA7, ACP3, AKR1C2, AKT3, ALKBH3, AMACR, AMELX, APOA1, APOE, AR, ARG2, AURKA, BCL2, BDNF, BIN1, CACNA2D2, CBLL2, CCL2, CCL20, CCND1, CCR6, CDH1, CDH15, CDH3,
CERS2, CRISP3, CSF2, CYP1B1, DDR1, DLC1, DNM2, DNMT1, DPT, EBI3, EGF, EGFR, ENPP1, EPHX1, ERBB2, ERCC2, ERG, FALEC, FAS, FOLH1, GH1, GHR, GNAS, GPRC5A, GRN,
GSM1, GSTK1, GSTM1, GSTP1, GSTT1, HMOX1, HOXC6, HPGDS, HSD3B1, ICAM1, IDO1, IGF1R, IL10, IL15, IL17C, IL18, IL18R1, IL2, IL21, IL22, IL31RA, IL6, IL7, ISYNA1, KLF4,
KLF6, KLK3, MAPK3, MAPK8, MED15, MIB1, MIR152, MIR21, MIR216A, MIR744, MITF, MKI67, MMP9, MTG1, MUL1, MYCN, NAT1, NDRG2, NEDD4L, NOS2, NOS3, NPEPPS, ODC1, OSMR, PCA3,
PCAT1, PDCD4, PHB1, PICALM, PICK1, PIM2, PLAG1, POMC, POU5F1, PRH2, PRKCQ, PRKN, PRNP, PROS1, PSAT1, PSMB5, PSMC4, PTEN, PTGS2, RARRES1, RET, SEMA6A, SERPINA3, SLC35A2, SLCO6A1,
SMAD4, SOD2, SOX2, SPINK1, SPP1, SRD5A1, STAT3, STEAP1, TFF1, TGFA, TMPRSS2, TNF, TNFRSF1A, TNFRSF1B, TNFRSF25, TP53, TRAM1, TSC1, TYR, UGT1A, UGT2B17, UGT2B28, UHRF1, VCP, VDR,
VEGFA, ZBED1
